Organism: Mus musculus
Source: Rat Genome Database disease ontology annotations
Evidence codes: IEP expression pattern; IMP mutant phenotype; ISO sequence orthology

Genes annotated directly (53):
- Mapk8 (mitogen-activated protein kinase 8): ISO PMID:17643099
- Tff2 (trefoil factor 2 (spasmolytic protein 1)): ISO PMID:15280409 | disease progression, IEP PMID:29085807
- Il33 (interleukin 33): ISO PMID:31320834 | severity, ISO PMID:31491552
- Cdh1 (cadherin 1): ISO from CTD PMID:19184424
- Muc6 (mucin 6, gastric): ISO PMID:15280409
- Pdcd1 (programmed cell death 1): severity, ISO PMID:21562113
- Socs3 (suppressor of cytokine signaling 3): ISO PMID:17405912
- F2r (coagulation factor II thrombin receptor): IMP PMID:24866378
- Egfr (epidermal growth factor receptor): treatment, IMP PMID:28473630; ISO PMID:25051417
- Il1b (interleukin 1 beta): disease progression, IEP PMID:29085807
- Cyp2c38 (cytochrome P450, family 2, subfamily c, polypeptide 38): treatment, ISO PMID:15691303; ISO PMID:9867757
- Tfrc (transferrin receptor): ISO from CTD PMID:16733738
- Lcn2 (lipocalin 2): ISO PMID:19727808
- Cd1d1 (CD1d1 antigen): ISO PMID:26119195
- Cxcl15 (C-X-C motif chemokine ligand 15): IEP PMID:17242461 | disease progression, IEP PMID:29085807
- H2-Ab1 (histocompatibility 2, class II antigen A, beta 1): ISO PMID:16011982 | susceptibility, ISO PMID:15833172
- H2-Eb1 (histocompatibility 2, class II antigen E beta): ISO PMID:16011982 | susceptibility, ISO PMID:15833172
- Ptprz1 (protein tyrosine phosphatase receptor type Z, polypeptide 1): ISO from CTD PMID:17030583
- Tff3 (trefoil factor 3, intestinal): disease progression, IEP PMID:29085807
- Ltb4r1 (leukotriene B4 receptor 1): treatment, ISO PMID:18571838
- Birc3 (baculoviral IAP repeat-containing 3): treatment, ISO PMID:11398794; ISO PMID:27282269
- Ptpn11 (protein tyrosine phosphatase, non-receptor type 11): susceptibility, ISO PMID:19589142
- Egf (epidermal growth factor): treatment, ISO PMID:25051417
- Mir222 (microRNA 222): ISO PMID:29227536
- Ace (angiotensin I converting enzyme): susceptibility, ISO PMID:28746216
- Mir155 (microRNA 155): IEP PMID:28560185; ISO PMID:29250766
- Myd88 (myeloid differentiation primary response gene 88): IMP PMID:28201999
- Atm (ataxia telangiectasia mutated): ISO PMID:29128564
- Duox2 (dual oxidase 2): disease progression, ISO PMID:27048452
- Erbb2 (erb-b2 receptor tyrosine kinase 2): treatment, ISO PMID:25051417
- Vip (vasoactive intestinal polypeptide): IEP PMID:19906107
- Hmox1 (heme oxygenase 1): ISO PMID:16100019
- H2-Aa (histocompatibility 2, class II antigen A, alpha): resistance, ISO PMID:11860411
- Hamp (hepcidin antimicrobial peptide): treatment, ISO PMID:21757452
- Tff1 (trefoil factor 1): disease progression, IEP PMID:29085807
- Slc6a4 (solute carrier family 6 (neurotransmitter transporter, serotonin), member 4): ISO PMID:24720453
- Cxcl5 (C-X-C motif chemokine ligand 5): disease progression, IEP PMID:29085807
- Pten (phosphatase and tensin homolog): ISO PMID:26376616
- Cybb (cytochrome b-245, beta polypeptide): disease progression, ISO PMID:27048452
- Ifngr1 (interferon gamma receptor 1): ISO from CTD; ISO from OMIM; ISO from ClinVar PMID:10192386
- Cysltr1 (cysteinyl leukotriene receptor 1): treatment, ISO PMID:18571838
- Il6 (interleukin 6): disease progression, IEP PMID:29085807
- Ifng (interferon gamma): disease progression, IEP PMID:29085807
- Psca (prostate stem cell antigen): ISO from CTD PMID:28220687
- Ccnd2 (cyclin D2): ISO PMID:12133540 | treatment, ISO PMID:11552926
- Gab1 (growth factor receptor bound protein 2-associated protein 1): susceptibility, ISO PMID:17211494
- Aicda (activation-induced cytidine deaminase): ISO PMID:23591766
- Abcb1a (ATP-binding cassette, sub-family B member 1A): sexual dimorphism, ISO PMID:22001987
- Il21 (interleukin 21): IMP PMID:31383743; ISO PMID:17442980
- Prkaa1 (protein kinase, AMP-activated, alpha 1 catalytic subunit): ISO from CTD PMID:28220687
- Mthfr (methylenetetrahydrofolate reductase): susceptibility, ISO PMID:20957490; ISO PMID:23183616
- Cdkn1b (cyclin dependent kinase inhibitor 1B): ISO from CTD PMID:15138205
- Acvr1b (activin A receptor, type 1B): disease progression, ISO PMID:32066878

Shown not to apply (2):
- Abcb1a : no association, ISO PMID:27611887
- Cyp2c38 : no association, ISO PMID:27706745

Disease: Helicobacter Infections
Infections with organisms of the genus HELICOBACTER, particularly, in humans, HELICOBACTER PYLORI. The clinical manifestations are focused in the stomach, usually the gastric mucosa and antrum, and the upper duodenum. This infection plays a major role in the pathogenesis of type B gastritis and peptic ulcer disease.
Identifier: DOID:9008114
Synonyms: Helicobacter Infection
Parent terms: is a Gram-Negative Bacterial Infections
